Organism: Homo sapiens
Source: Probes & Drugs

Targets (19):
- PSMA7 (proteasome 20S subunit alpha 7): biochemical pActivity 8.82
- PSMB8 (proteasome 20S subunit beta 8): biochemical pActivity 7.5
- PSMA1 (proteasome 20S subunit alpha 1): biochemical pActivity 8.82
- PSMB5 (proteasome 20S subunit beta 5): biochemical pActivity 8.82
- PSMB10 (proteasome 20S subunit beta 10): biochemical pActivity 8.82
- PSMB3 (proteasome 20S subunit beta 3): biochemical pActivity 8.82
- PSMA8 (proteasome 20S subunit alpha 8): biochemical pActivity 8.82
- PSMA6 (proteasome 20S subunit alpha 6): biochemical pActivity 8.82
- PSMB2 (proteasome 20S subunit beta 2): covalent; biochemical pActivity 8.82
- PSMB4 (proteasome 20S subunit beta 4): biochemical pActivity 8.82
- PSMA2 (proteasome 20S subunit alpha 2): biochemical pActivity 8.82
- PSMB11 (proteasome subunit beta 11): biochemical pActivity 8.82
- PSMB6 (proteasome 20S subunit beta 6): biochemical pActivity 8.82
- PSMB7 (proteasome 20S subunit beta 7): biochemical pActivity 8.82
- PSMA4 (proteasome 20S subunit alpha 4): biochemical pActivity 8.82
- PSMB1 (proteasome 20S subunit beta 1): biochemical pActivity 8.82
- PSMA3 (proteasome 20S subunit alpha 3): biochemical pActivity 8.82
- PSMB9 (proteasome 20S subunit beta 9): biochemical pActivity 8.82
- PSMA5 (proteasome 20S subunit alpha 5): biochemical pActivity 8.82

Compound: PD169442
